# Perisylvian polymicrogyria

Organism: Homo sapiens
Source: Human Phenotype Ontology gene annotations

Polymicrogyria (an excessive number of small gyri or convolutions) that is maximal in perisylvian regions (the regions that surround the Sylvian fissures), which may be symmetric or asymmetric and may extend beyond perisylvian regions. The Sylvian fissures often extend posteriorly and superiorly.

Genes with this phenotype in their diseases (33):
- TGIF1 (TGFB induced factor homeobox 1): Septopreoptic holoprosencephaly (ORPHA:280195, occasional)
- MAGEL2 (MAGE family member L2): Prader-Willi syndrome due to paternal deletion of 15q11q13 type 2 (ORPHA:177904, frequent); Prader-Willi syndrome due to paternal deletion of 15q11q13 type 1 (ORPHA:177901, frequent); Prader-Willi syndrome due to maternal uniparental disomy of chromosome 15 (ORPHA:98754, frequent)
- ADGRG1 (adhesion G protein-coupled receptor G1): bilateral frontoparietal polymicrogyria (OMIM:606854, 5/5); complex cortical dysplasia with other brain malformations 14B (OMIM:615752, 5/5)
- ATP1A2 (ATPase Na+/K+ transporting subunit alpha 2): developmental and epileptic encephalopathy 98 (OMIM:619605, 1/6)
- SIX3 (SIX homeobox 3): Septopreoptic holoprosencephaly (ORPHA:280195, occasional)
- CRIPTO (cripto, EGF-CFC family member): Septopreoptic holoprosencephaly (ORPHA:280195, occasional)
- OCA2 (OCA2 melanosomal transmembrane protein): Prader-Willi syndrome due to paternal deletion of 15q11q13 type 2 (ORPHA:177904, frequent); Prader-Willi syndrome due to paternal deletion of 15q11q13 type 1 (ORPHA:177901, frequent); Prader-Willi syndrome due to maternal uniparental disomy of chromosome 15 (ORPHA:98754, frequent)
- PTCH1 (patched 1): Septopreoptic holoprosencephaly (ORPHA:280195, occasional)
- FOXH1 (forkhead box H1): Septopreoptic holoprosencephaly (ORPHA:280195, occasional)
- STIL (STIL centriolar assembly protein): Septopreoptic holoprosencephaly (ORPHA:280195, occasional)
- PI4KA (phosphatidylinositol 4-kinase alpha): polymicrogyria, perisylvian, with cerebellar hypoplasia and arthrogryposis (OMIM:616531, 3/3)
- SHH (sonic hedgehog signaling molecule): Septopreoptic holoprosencephaly (ORPHA:280195, occasional)
- SNRPN (small nuclear ribonucleoprotein polypeptide N): Prader-Willi syndrome due to paternal deletion of 15q11q13 type 2 (ORPHA:177904, frequent); Prader-Willi syndrome due to paternal deletion of 15q11q13 type 1 (ORPHA:177901, frequent); Prader-Willi syndrome due to maternal uniparental disomy of chromosome 15 (ORPHA:98754, frequent)
- RAB3GAP1 (RAB3 GTPase activating protein catalytic subunit 1): Warburg micro syndrome 1 (OMIM:600118, 7/7)
- NDN (necdin, MAGE family member): Prader-Willi syndrome due to paternal deletion of 15q11q13 type 2 (ORPHA:177904, frequent); Prader-Willi syndrome due to paternal deletion of 15q11q13 type 1 (ORPHA:177901, frequent); Prader-Willi syndrome due to maternal uniparental disomy of chromosome 15 (ORPHA:98754, frequent)
- MICU1 (mitochondrial calcium uptake 1): proximal myopathy with extrapyramidal signs (OMIM:615673, 1/1)
- DISP1 (dispatched RND transporter family member 1): Septopreoptic holoprosencephaly (ORPHA:280195, occasional)
- TBC1D20 (TBC1 domain family member 20): Warburg micro syndrome 4 (OMIM:615663, 4/7)
- ATP1A3 (ATPase Na+/K+ transporting subunit alpha 3): developmental and epileptic encephalopathy 99 (OMIM:619606, 9/16)
- GAS1 (growth arrest specific 1): Septopreoptic holoprosencephaly (ORPHA:280195, occasional)
- NODAL (nodal growth differentiation factor): Septopreoptic holoprosencephaly (ORPHA:280195, occasional)
- TUBB2B (tubulin beta 2B class IIb): Polymicrogyria due to TUBB2B mutation (ORPHA:300573, occasional)
- FGF8 (fibroblast growth factor 8): Septopreoptic holoprosencephaly (ORPHA:280195, occasional)
- BICD2 (BICD cargo adaptor 2): spinal muscular atrophy, lower extremity-predominant, 2b, prenatal onset, autosomal dominant (OMIM:618291, 1/2)
- GLI2 (GLI family zinc finger 2): Septopreoptic holoprosencephaly (ORPHA:280195, occasional)
- SHMT2 (serine hydroxymethyltransferase 2): neurodevelopmental disorder with cardiomyopathy, spasticity, and brain abnormalities (OMIM:619121, 4/5)
- NANS (N-acetylneuraminate synthase): spondyloepimetaphyseal dysplasia, Genevieve type (OMIM:610442, 1/6)
- ZIC2 (Zic family zinc finger 2): Septopreoptic holoprosencephaly (ORPHA:280195, occasional)
- MED16 (mediator complex subunit 16): Guillouet-Gordon syndrome (OMIM:621220, 1/20)
- MTOR (mechanistic target of rapamycin kinase): macrocephaly-intellectual disability-neurodevelopmental disorder-small thorax syndrome (OMIM:616638)
- CDON (cell adhesion associated, oncogene regulated): Septopreoptic holoprosencephaly (ORPHA:280195, occasional)
- TUBA1A (tubulin alpha 1a): Lissencephaly due to TUBA1A mutation (ORPHA:171680, occasional)
- DLL1 (delta like canonical Notch ligand 1): Septopreoptic holoprosencephaly (ORPHA:280195, occasional)

Further genes annotated to more specific terms (2):
SRPX2, TCP1

Identifier: HP:0012650
Synonyms: Frontoparietal polymicrogyria
Parent terms: is a Polymicrogyria
Child terms with annotated genes: Bilateral perisylvian polymicrogyria (4)
